Organism: Homo sapiens
Source: Gene Ontology annotations
Aspect: biological process
Evidence codes: IDA direct assay; IEA electronic annotation; IMP mutant phenotype; ISS sequence or structural similarity

Genes annotated directly (6):
- DTX3L (deltex E3 ubiquitin ligase 3L): involved in, IMP (has input CXCR4) PMID:24790097
- GIT1 (GIT ArfGAP 1): involved in, IEA
- HAMP (hepcidin antimicrobial peptide): involved in, IDA (has input SLC40A1) PMID:15514116
- ITCH (itchy E3 ubiquitin protein ligase): involved in, IMP (has input CXCR4) PMID:24790097
- LAPTM5 (lysosomal protein transmembrane 5): involved in, IEA; ISS PMID:8661146
- PTPN1 (protein tyrosine phosphatase non-receptor type 1): involved in, IMP PMID:22045810

Further genes annotated to more specific terms (3):
- PCSK9 (proprotein convertase subtilisin/kexin type 9)
- ABCA2 (ATP binding cassette subfamily A member 2)
- APOE (apolipoprotein E)

GO term: positive regulation of receptor catabolic process
Any process that activates or increases the frequency, rate or extent of receptor catabolic process.
Identifier: GO:2000646
Synonyms: positive regulation of receptor breakdown; positive regulation of receptor catabolism; positive regulation of receptor degradation
Parent terms: is a positive regulation of catabolic process; is a positive regulation of macromolecule metabolic process; is a regulation of receptor catabolic process
Regulates: positively regulates receptor catabolic process
Child terms with annotated genes: positive regulation of low-density lipoprotein particle receptor catabolic process (3)
